microRNA set: RP11-793H13.3
Species: Homo sapiens
Database: miEAA, NPInter mature

microRNAs (26):
- hsa-miR-100-5p
- hsa-miR-1249-3p
- hsa-miR-1271-3p
- hsa-miR-138-2-3p
- hsa-miR-140-3p
- hsa-miR-141-3p
- hsa-miR-145-3p
- hsa-miR-182-3p
- hsa-miR-200a-5p
- hsa-miR-212-5p
- hsa-miR-214-5p
- hsa-miR-22-3p
- hsa-miR-323a-3p
- hsa-miR-339-5p
- hsa-miR-362-5p
- hsa-miR-378a-5p
- hsa-miR-378c
- hsa-miR-378d
- hsa-miR-378e
- hsa-miR-378i
- hsa-miR-422a
- hsa-miR-491-3p
- hsa-miR-5195-3p
- hsa-miR-532-3p
- hsa-miR-670-5p
- hsa-miR-96-5p
